# ZNF446 (zinc finger protein 446)

Organism: Homo sapiens
Source: ChEA3 tissue library, colon
Content: genes co-expressed with the factor in samples of this tissue

Co-expressed genes (300):
DALRD3, TBC1D13, LRRC45, BRAT1, NECAB3, RNF112, IL11RA, LRSAM1, IRF3, PNMT, ZGPAT, AL513523.1, AL513523.2, ZNF213, ZSWIM3, FREY1, SCNN1D, MAN1B1, PGLS, SHARPIN, CASTOR1, NFKBIL1, RFXANK, UCK1, ECSIT,
TMED1, PMM1, CCDC9, PRR25, ZNF653, PUS1, RFNG, TAFAZZIN, PLA2G4B, PCSK4, THA1P, TYSND1, HEXIM2, RHOT2, KRI1, RP11-640N20.8, CBX3P1, MPL, LAMTOR4, KAT5, TCEAL6, SPSB2, RP11-274B18.3, SLC9A5, RP11-355K23B.1,
RP11-578F21.2, AC130360.8, ADIPOR1P2, INTS11, CXXC1, SELENOO, TMEM222, BRI3P1, DAGLB, KATNBL1P2, POLL, ENKD1, RP11-872D17.8, ZNF524, CEMP1, IPO13, RP11-295H24.3, TP53AIP1, UBE2J2, TSNARE1, RP11-1084J3.3, SAXO4, CLASRP, NOP53, NSUN5P2,
RHBDD3, PPP2R3B, MESP1, RP3-468K18.7, PTOV1, SLC33A2, AMDHD2, GTPBP6, AC068044.1, NUDT16L1, ZNF783, HMG20B, PPP1R12C, HSPB3, MRPL28, USP21, CCS, PPP1R3F, PPFIA3, MIB2, SCAP, NDUFV1, SLC66A2, FAM229A, RP11-793H13.10,
RP11-757F18.3, SPRN, TMEM129, THOC6, PIGQ, CCDC154, INO80E, ZNF513, ERP29P1, FITM1, ZNF784, RP11-79D8.2, PAXX, GNB2, TRMT2A, ARMC7, PANK4, NAA80, DYRK1B, RPS16, CCDC61, DDRGK1, IRF2BP1, DOC2GP, DCAF15,
WFIKKN1, ESS2, GPR137, C1orf159, TEX264, SIRT3, ZNF444, STK11, AKR1B1P2, FBXL15, ING4, AC011380.8, URAHP, RP11-172F4.2, NCAPH2, SAT2, RPS9, INAFM1, ZNF865, NUBP2, PIDD1, KAT2A, PRKRIP1, NSMCE1, P4HTM,
PLA2G6, PARD6A, GPATCH3, INPP5K, CYP2D7, MBD3, BOLA1, YJU2B, RPL18A, NOC4L, ARRDC1, AXIN1, ARFGAP2, TRAF2, ACAP3, PQBP1, PPP6R2, ZDHHC1, KLHDC3, TRIM11, E4F1, TSR3, SLC66A1, DCST2, SH3GL1P3,
PCYT2, RDH12, FASTK, RP11-212P7.1, ADPRS, EIF3G, DNAJC4, RNF167, TRAPPC2L, NME3, DPH7, ATG4B, ZNF777, STX10, WHR1, SLC27A3, AKAP8L, CTB-50L17.10, ZNF692, RP11-329A14.1, UBE2QL1, POMT1, DHRS13, OTUD5, DYNLT4,
KATNB1, TLE5, SLC2A4RG, TMEM160, TJAP1, SCYL1, PNPLA6, FBRSL1, CTD-2510F5.6, ZNF837, PIH1D1, LRRC61, SSNA1, SNAI3, RNF220, PPP1R35, RLIMP2, ZNF205, SPOUT1, VPS9D1, AP5Z1, EVI5L, ZFTRAF1, ABCB8, EEFSEC,
DHPS, ZNF833P, NPEPL1, MTA2, KLHDC9, ZNF787, ARPC4-TTLL3, WDR24, PATZ1, BAD, PNKP, PIP4P1, ST20, SCAND1, PTH1R, FASTKD4, AURKAIP1, CIRBP, SPPL2B, VPS51, POLRMT, MRPL41, PYGO2, TBC1D10B, B4GALT7,
CAPN10, PWWP2B, ZMAT2, KAT8, COMTD1, RPL18, ZBTB48, EME2, NEURL2, WASH6P, UCKL1, ZNF428, RPL28, DGCR2, QPCTL, RAB26, EMX1, ALKBH7, ATG4D, USP20, CDC34, CIAO3, PRR14, FCSK, DMAP1,
RP11-345J4.3, TCEA2, GRIK5, ZGLP1, SLC26A11, FAAP100, PTDSS2, PDXP, ABHD17A, UBXN6, WASHC1, GPX4, BTBD2, ZNF581, TRIM63, KLHL22, RAD9A, HEXD, MAP7D1, RXFP4, FZD9, TFEB, BRF1, PPCDC, ZNF76
